GO0030595 leukocyte chemotaxis
Homo sapiens, miEAA, miRWalk GO mature

microRNAs (12):
hsa-let-7c-5p, hsa-miR-106a-5p, hsa-miR-193a-3p, hsa-miR-221-3p, hsa-miR-222-3p, hsa-miR-24-3p, hsa-miR-26a-5p, hsa-miR-335-5p, hsa-miR-590-3p, hsa-miR-615-3p, hsa-miR-92b-3p, hsa-miR-93-5p
